GO term: regulation of phosphate transmembrane transport
Species: Arabidopsis thaliana
Database: Gene Ontology annotations
Description: Any process that modulates the frequency, rate or extent of phosphate transmembrane transport.
Identifier: GO:2000185
Synonyms: regulation of phosphate membrane transport
Parent terms: is a regulation of phosphate transport; is a regulation of transmembrane transport
Regulates: regulates phosphate ion transmembrane transport
Aspect: biological process
Evidence codes: IGI genetic interaction

Genes annotated directly (1):
- PHO2 (phosphate 2): acts upstream of or within, IGI with PHF1 PMID:24122829; IGI with PHT1;3 PMID:24122829; IGI with PHT1;2 PMID:24122829
